Organism: Mus musculus
Source: DIANA-TarBase v9

Targets supported by HITS-CLIP (84):
- Adam10 (a disintegrin and metallopeptidase domain 10)
- Aff4 (AF4/FMR2 family, member 4)
- Agmo (alkylglycerol monooxygenase)
- Arpc3 (actin related protein 2/3 complex, subunit 3)
- B3galnt2 (UDP-GalNAc:betaGlcNAc beta 1,3-galactosaminyltransferase, polypeptide 2)
- Birc6 (baculoviral IAP repeat-containing 6)
- Btbd7 (BTB domain containing 7)
- Canx (calnexin)
- Chd4 (chromodomain helicase DNA binding protein 4)
- Ckb (creatine kinase, brain)
- Clpx (caseinolytic mitochondrial matrix peptidase chaperone subunit)
- Cnot11 (CCR4-NOT transcription complex, subunit 11)
- Cntrl (centriolin)
- Cps1 (carbamoyl-phosphate synthetase 1)
- Ctsc (cathepsin C)
- Cyb5a (cytochrome b5 type A (microsomal))
- Dcp2 (decapping mRNA 2)
- Echdc1 (enoyl Coenzyme A hydratase domain containing 1)
- Eif4b (eukaryotic translation initiation factor 4B)
- Faf2 (Fas associated factor family member 2)
- Fes (Fes proto-oncogene, tyrosine kinase)
- Fgl1 (fibrinogen-like protein 1)
- Gclm (glutamate-cysteine ligase, modifier subunit)
- Got2 (glutamatic-oxaloacetic transaminase 2, mitochondrial)
- Gtf2b (general transcription factor IIB)
- Hk2 (hexokinase 2)
- Hnrnpa1 (heterogeneous nuclear ribonucleoprotein A1)
- Hnrnpd (heterogeneous nuclear ribonucleoprotein D)
- Ift20 (intraflagellar transport 20)
- Igf1 (insulin-like growth factor 1)
- Iqgap1 (IQ motif containing GTPase activating protein 1)
- Irf1 (interferon regulatory factor 1)
- Kdm2b (lysine (K)-specific demethylase 2B)
- Kif2a (kinesin family member 2A)
- Kpnb1 (karyopherin subunit beta 1)
- Lsg1 (large 60S subunit nuclear export GTPase 1)
- Man2a1 (mannosidase 2, alpha 1)
- Mib1 (MIB E3 ubiquitin protein ligase 1)
- Mphosph10 (M-phase phosphoprotein 10 (U3 small nucleolar ribonucleoprotein))
- Msl2 (MSL complex subunit 2)
- Mthfd1 (methylenetetrahydrofolate dehydrogenase (NADP+ dependent), methenyltetrahydrofolate cyclohydrolase, formyltetrahydrofolate synthase)
- Mul1 (mitochondrial ubiquitin ligase activator of NFKB 1)
- Nfatc3 (nuclear factor of activated T cells, cytoplasmic, calcineurin dependent 3)
- Nktr (natural killer tumor recognition sequence)
- Pfkfb1 (6-phosphofructo-2-kinase/fructose-2,6-biphosphatase 1)
- Pofut1 (protein O-fucosyltransferase 1)
- Pola1 (polymerase (DNA directed), alpha 1)
- Prkar2a (protein kinase, cAMP dependent regulatory, type II alpha)
- Psap (prosaposin)
- Ptprb (protein tyrosine phosphatase receptor type B)
- Rab11a (RAB11A, member RAS oncogene family)
- Rab32 (RAB32, member RAS oncogene family)
- Rbm47 (RNA binding motif protein 47)
- Reep6 (receptor accessory protein 6)
- Rnd3 (Rho family GTPase 3)
- Rsrc2 (arginine/serine-rich coiled-coil 2)
- Sf1 (splicing factor 1)
- Sgo1 (shugoshin 1)
- Slc12a6 (solute carrier family 12, member 6)
- Slk (STE20-like kinase)
- Smcr8 (Smith-Magenis syndrome chromosome region, candidate 8 homolog (human))
- Spr (sepiapterin reductase)
- Sqstm1 (sequestosome 1)
- Srgap3 (SLIT-ROBO Rho GTPase activating protein 3)
- Srrm1 (serine/arginine repetitive matrix 1)
- Srrm2 (serine/arginine repetitive matrix 2)
- Taok3 (TAO kinase 3)
- Tgfbr1 (transforming growth factor, beta receptor I)
- Tlr13 (toll-like receptor 13)
- Tlr8 (toll-like receptor 8)
- Tnrc6b (trinucleotide repeat containing 6b)
- Top1 (topoisomerase (DNA) I)
- Tpp1 (tripeptidyl peptidase I)
- Tpr (translocated promoter region, nuclear basket protein)
- Trps1 (transcriptional repressor GATA binding 1)
- Ttc17 (tetratricopeptide repeat domain 17)
- Ttc8 (tetratricopeptide repeat domain 8)
- Ttyh2 (tweety family member 2)
- Ubr2 (ubiquitin protein ligase E3 component n-recognin 2)
- Ubr5 (ubiquitin protein ligase E3 component n-recognin 5)
- Ugdh (UDP-glucose dehydrogenase)
- Ugt2b5 (UDP glucuronosyltransferase 2 family, polypeptide B5)
- Ulk2 (unc-51 like kinase 2)
- Wnk4 (WNK lysine deficient protein kinase 4)

microRNA: mmu-miR-5099
